mmu-miR-7651-5p
Mus musculus, DIANA-TarBase v9

Targets supported by HITS-CLIP (54):
- Atp1b3 (ATPase, Na+/K+ transporting, beta 3 polypeptide)
- Agfg1 (ArfGAP with FG repeats 1)
- Serinc1 (serine incorporator 1)
- Slc6a8 (solute carrier family 6 (neurotransmitter transporter, creatine), member 8)
- Top2a (topoisomerase (DNA) II alpha)
- Ppp2ca (protein phosphatase 2 (formerly 2A), catalytic subunit, alpha isoform)
- Cep41 (centrosomal protein 41)
- Vps37a (vacuolar protein sorting 37A)
- Huwe1 (HECT, UBA and WWE domain containing 1)
- Casp3 (caspase 3)
- Csnk1g2 (casein kinase 1, gamma 2)
- Xiap (X-linked inhibitor of apoptosis)
- Dazap2 (DAZ associated protein 2)
- Gcat (glycine C-acetyltransferase (2-amino-3-ketobutyrate-coenzyme A ligase))
- Eea1 (early endosome antigen 1)
- Smad7 (SMAD family member 7)
- Arf1 (ARF GTPase 1)
- Psap (prosaposin)
- Bmpr2 (bone morphogenetic protein receptor type 2)
- Sptbn1 (spectrin beta, non-erythrocytic 1)
- Marcks (myristoylated alanine rich protein kinase C substrate)
- Gm21985 (predicted gene 21985)
- Pcyox1 (prenylcysteine oxidase 1)
- Sh3rf1 (SH3 domain containing ring finger 1)
- Rnft1 (ring finger protein, transmembrane 1)
- Nfe2l2 (nuclear factor, erythroid derived 2, like 2)
- Arhgef12 (Rho guanine nucleotide exchange factor 12)
- Psmc2 (proteasome (prosome, macropain) 26S subunit, ATPase 2)
- Ilkap (integrin-linked kinase-associated serine/threonine phosphatase 2C)
- Elf2 (E74-like factor 2)
- Atp2a2 (ATPase, Ca++ transporting, cardiac muscle, slow twitch 2)
- Yme1l1 (YME1-like 1 (S. cerevisiae))
- Socs1 (suppressor of cytokine signaling 1)
- Alg11 (ALG11 alpha-1,2-mannosyltransferase)
- Sesn2 (sestrin 2)
- Capn7 (calpain 7)
- Itgb3 (integrin beta 3)
- Bltp3a (bridge-like lipid transfer protein family member 3A)
- Alkbh5 (alkB homolog 5, RNA demethylase)
- Dnajc30 (DnaJ heat shock protein family (Hsp40) member C30)
- Zfp280b (zinc finger protein 280B)
- Nfatc2 (nuclear factor of activated T cells, cytoplasmic, calcineurin dependent 2)
- B2m (beta-2 microglobulin)
- Zfp248 (zinc finger protein 248)
- Dnajc16 (DnaJ heat shock protein family (Hsp40) member C16)
- Slc12a6 (solute carrier family 12, member 6)
- Entpd6 (ectonucleoside triphosphate diphosphohydrolase 6)
- Zfp609 (zinc finger protein 609)
- Galr3 (galanin receptor 3)
- Rrp8 (ribosomal RNA processing 8)
- Samtor (S-adenosylmethionine sensor upstream of mTORC1)
- Angel2 (angel homolog 2)
- Cdkn2c (cyclin dependent kinase inhibitor 2C)
- H2bc18 (H2B clustered histone 18)
